ZNF251 (zinc finger protein 251)
Homo sapiens, ChEA3 tissue library, skin

Content: genes co-expressed with the factor in samples of this tissue

Co-expressed genes (300):
AC092881.1, OR7E156P, BEND7P1, MTND6P6, RP11-763B22.11, AC073264.6, YWHAZP4, PGM5P4, OR7E29P, RP11-116B19.2, PLET1, KRT17P8, AC003989.4, RPS26P11, CXADRP2, RP11-157J24.1, HNRNPA3P12, RP11-51F16.9, PRKY, RPL10AP1, KRT18P51, SLC2A12, HYLS1, MIEF2, AP000925.2,
ZBTB5, HMGB1P24, ARL16, FAM219B, DPY19L1P2, NAGPA, AC007969.4, TAF1A, KRT18P23, SAMD7, TBCE, NEK6, GPR22, RPL31P61, SNRPA1, EEF2KMT, ZNRF3, AC125238.2, DRD4, AC006026.1, IGIP, HMGB1P44, FUNDC1, TCFL5, ZNF622,
TRMT112P3, RP11-956J14.2, PIAS1, CYCSP43, ADCK1, RPL23P4, NLRC4, LDHAP2, RTL6, LLNLR-285B5.1, CTBP2P1, UBA3, IL11RA, PAXIP1, ERLEC1, C2orf92, RP11-77K12.7, KRT18P49, HRH1, NF1P10, MTND4LP1, ZNF419, SUMO1P2, CNRIP1, SHOC1,
GLIPR1L1, RPL21P41, RNF141, MOSMO, RP1-196A12.1, ABC8-43014700C16.1, AC012354.8, RP11-629O1.4, NIFKP9, RP11-689J19.1, RP11-333E13.2, NDUFB4P8, CTC-412M14.5, IL17C, FAM204BP, RPS3AP44, GZF1, CTC-340A15.1, RP11-10F11.4, AL596220.1, AC074338.4, RPL21P38, ZNF182, HELQ, RP11-252I14.2,
ZMAT3, TPRKB, RP11-420K14.6, YAE1, CNNM1, BRI3BPP1, CPT1C, ZNF322P1, RP11-616K22.1, TDG, SP140L, SCAF8, AC131263.1, NUAK1, ARHGAP28, RPSAP52, TCEA1P4, PABPC1P1, LTK, RP13-235E23.1, TIMM23B, MT1CP, MED13P1, GFM1, SPATA1,
ZNF407, UVRAG, COX7A2P2, CDK15, SSX13P, RBM28, RP11-234A1.1, AC002075.4, RP11-525G12.1, KRT18P13, TCAF1, RPL23AP71, GTF2IP23, APTX, RP11-249L21.4, SCN8A, SYF2, ZNF625, BAG4, GMPSP1, CENPBD1P, RPS3AP50, RP11-401L13.4, RPL37P23, ZNF34,
TRIM60, RPGR, FAM133CP, ZNF275, WASF4P, RP11-325O24.2, LINC01556, CCDC186, RP11-286H14.4, ATG101, FKBP14, NDRG3, RPL5P4, PPP1R3G, RPL35P4, TAF8, KRT18P11, HNRNPCL1, NPM1P17, RP11-173A6.2, SDR16C6P, GPATCH11, TTPA, AC073333.1, RP13-228J13.5,
IZUMO1, RPL5P28, RPS23P9, BMS1P4, EOGT, BDH2, MT1DP, CCDC126, CA5B, TBC1D30, TEX21P, OR7E35P, MTREX, RAP1GDS1, RP11-44D5.1, ITGAD, RP11-248C1.4, TUBB4AP1, RPL23AP16, SPDYE6, PAICSP1, VSTM1, MRPS21, PRDM5, EIF2A,
RASL10B, RPL35P9, CTB-159G17.3, RP1-249H1.3, BUD31, IZUMO2, RP11-567M21.3, MT1P1, AC007394.3, UBAC2, UQCR11, QTRT1, CWC27, VENTXP4, NPM1P47, DMBX1, MESP2, YWHAQP5, SEC24D, PRICKLE1, RPSAP42, MEIS2, AL353898.1, TASL, IFT70B,
RP13-198D9.4, SEPTIN14P21, BMS1P2, AC004824.1, AC004824.2, EXOG, RP11-357G3.1, CSPP1, SS18L2, ILKAP, IGHVII-20-3, SHCBP1L, RP11-681H10.1, RP11-124D2.7, SYCP2, CTB-50L17.14, AC129778.2, SIVA1, C12orf43, CHURC1-FNTB, RP4-654C18.1, NUFIP1, RP11-128B16.5, ABHD17B, RP11-243J16.8,
ABC7-42404400C24.1, ADRA1D, NEXN, BEND2, CAPN7, SLC18A2, KRTAP5-4, CCDC142, EXD1, CH17-258A22.4, TMEM170A, MTMR9LP, TTC21A, HNRNPA1P5, PLG, RP11-697N18.3, VWCE, SEPTIN11, PEMT, BCCIP, FAM149B1, FTLP6, SPAG11B, GRM6, AL645728.1,
OPN1SW, AL354828.2, FAM86EP, RPL36AP13, EEF1B2P8, GABBR2, FAM193A, TUBB8P2, ROCK1, CTD-2547L16.3, CAMKK2, PLA2G2C, ZNF98, ZNF335, WFDC8, LCTL, RP11-369K16.1, ZNF587B, TXNP3, ERGIC2, RPP14, MTND2P12, RPL35P6, MTCO1P25, CINP
